Organism: Homo sapiens
Source: Enrichr library DepMap WG CRISPR Screens Sanger CellLines 2019
Set type: genes whose CRISPR knockout reduces the fitness of a cancer cell line
Resource: https://depmap.org/

Genes (264):
FBLIM1 CAB39 ADAR UBA6 UBE2H NOP2 CUL1 RNF31 TMEM167A CCAR1 TACC3 DNAJA1 NELFA CFL1 MAEA MBTPS1 BTAF1 HAP1 UTP23 FOXK1 FAM168A PPHLN1 CEACAM6 EPC1 SKA3
KRTAP4-7 H2AC7 UROD SFSWAP PARL PRAC1 RFC1 ELP5 RBM48 KRTAP19-6 PDCD2 COX7C YY1 TFDP1 PPP1R15B HNRNPM IER3IP1 GMNN ARPC2 ARF6 EIF4B KRT86 KRTAP5-3 VPS53 MRPS5
BNIP3 UBE2N NDE1 TRAPPC13 CCNL1 CDK6 KRTAP5-8 NRBF2 RPS19BP1 MRPL35 CENPH SPRR1B NOSIP UTP3 TRIP13 ERCC6-PGBD3 EIF4G2 HGS PFN1 SLC25A5 GAR1 MCL1 PIK3CA RPN2 AK4
RSRC2 DDX51 DPY19L2 NELFE BTBD7 GPR61 TBP YWHAZ SCARF1 ZMAT2 NUP58 ODF1 IKBKG RILP ZNF705D DRD5 IL9R ZNF730 H2AC12 TRIM49 LCE5A TUBG2 PRP4K TRIM37 WDR26
TLK2 H2AB1 NOL11 ZC3H13 PFDN1 SPRR2G RIF1 KNTC1 PSMD8 NOP53 KATNB1 CEP192 H2BC5 COG3 ACIN1 RGPD2 LIN54 HAPSTR1 OSBP MAP3K7 MT1H CCDC51 CHD4 DDX11 WWTR1
ERBB3 ATP5PF VBP1 PFDN4 ATP5MC2 COX19 RBM33 EDF1 LCE2B BUD13 TSEN2 UBC USP36 ING3 ACTB XAGE3 CMC1 ENHO GPR20 MT1B CEP57 UBE2S TCERG1 CUL2 IGLON5
CSDE1 PTMA WNK1 POLR1G RAB18 H4C11 BIRC2 CTU1 UBR5 MPHOSPH8 TPI1 DNAJB6 PDCD5 CRIPTO SASS6 AK2 SRP14 WBP1 PRKRA VPS37A SRP72 ACLY KRTAP5-5 SNRPA RAB1B
SMG7 PFDN5 KRTAP12-4 PAXBP1 EPG5 SLC3A2 TVP23C-CDRT4 KRTAP10-4 STRADB GET3 SVBP EIF4G1 NSMCE3 CDCA5 EFR3A YPEL5 ZC3H18 NFYB ARHGAP21 DCTN1 RNF40 POC1A CCNB1 BRD8 TXNDC9
MRPL45 YARS2 RHOF PERP KIF2C TYMS PTP4A1 CWF19L2 MRPL57 ANLN PIH1D2 MED26 BIRC6 POLR1E ATP5PO UBQLN4 TAF5 MAFG TRAF2 KIF20A PAF1 DEFB103B TOMM20 MTPAP HUS1
RBM10 NEK2 POT1 CCDC174 YIPF5 NOC4L XRN1 FECH PPIE PPP2R2A DCP2 VPS13D SRPRB ACTR1A SCGB1C1 PDCL SCG5 THG1L NBAS RAB1A UFC1 PELO TASOR2 ARPC3 ZNF236
LENG8 TIMCC RBM28 RPL26L1 PPP2R3B HUWE1 AMBRA1 H2AC11 PDE6H HPCAL1 H2BC17 GTSE1 BMP8A ZNF593

Set: EPLC-272H
